NAD+ catabolic process
Danio rerio, Gene Ontology annotations

The chemical reactions and pathways resulting in the breakdown of nicotinamide adenine dinucleotide (NAD+), a coenzyme that interconverts with its reduced form, NADH, in many redox and catabolic reactions.

Identifier: GO:0019677
Synonyms: NAD (oxidized) catabolic process; NAD (oxidized) catabolism; NAD (reduced) catabolic process; NAD (reduced) catabolism; NAD breakdown; NAD catabolic process
Parent terms: is a purine nucleotide catabolic process; is a pyridine nucleotide catabolic process; is a NAD+ metabolic process
Aspect: biological process
Evidence codes: IBA biological aspect of ancestor; IDA direct assay

Genes annotated directly (2):
- nudt17 (nudix (nucleoside diphosphate linked moiety X)-type motif 17): involved in, IBA
- sarm1 (sterile alpha and TIR motif containing 1): involved in, IDA PMID:28334607; IBA
